Organism: Caenorhabditis elegans
Source: Alliance of Genome Resources disease annotations
Evidence codes: IEA electronic annotation

Associated genes (1):
- ddr-2 (Discoidin domain-containing receptor tyrosine kinase B): implicated via orthology, IEA based on DDR2 (Hsa)

Disease: adenosquamous gallbladder carcinoma
A gallbladder carcinoma that derives from squamous cells and gland-like cells.
Identifier: DOID:5627
Synonyms: adenosquamous carcinoma of gallbladder; adenosquamous carcinoma of the gallbladder
Parent terms: is a adenosquamous carcinoma; is a gallbladder carcinoma
